Organism: Homo sapiens
Source: Human Protein Atlas

Genes (508):
- RIPOR3: (cell type enhanced, 106.9 nCPM)
- KNL1: (cell type enhanced, 141.6 nCPM)
- C16orf95: (cell type enhanced, 66.3 nCPM)
- RRS1: (cell type enhanced, 11.4 nCPM)
- WASH6P: (cell type enhanced, 22.9 nCPM)
- H4C12: (cell type enhanced, 2.6 nCPM)
- CAT: (cell type enhanced, 463.3 nCPM)
- KIF14: (cell type enhanced, 74.3 nCPM)
- KIF15: (group enriched, 41.5 nCPM)
- TCF3: (cell type enhanced, 128.5 nCPM)
- GALNT10: (cell type enhanced, 302.7 nCPM)
- FANCD2: (cell type enhanced, 90.2 nCPM)
- KIAA1586: (cell type enhanced, 80.2 nCPM)
- AURKB: (cell type enhanced, 49.5 nCPM)
- PRIM1: (cell type enhanced, 66.8 nCPM)
- NEMP1: (cell type enhanced, 52.0 nCPM)
- XK: (cell type enhanced, 64.7 nCPM)
- CHAF1B: (cell type enhanced, 28.0 nCPM)
- HELLS (helicase, lymphoid specific): (cell type enhanced, 137.9 nCPM)
- SLC10A4: (cell type enhanced, 19.0 nCPM)
- RFESD: (cell type enhanced, 138.2 nCPM)
- RTEL1: (cell type enhanced, 3.8 nCPM)
- FANCB: (cell type enhanced, 97.1 nCPM)
- VRK1: (cell type enhanced, 268.2 nCPM)
- RPL22L1: (cell type enhanced, 478.7 nCPM)
- ABCB10: (cell type enriched, 338.0 nCPM)
- MOB1B: (cell type enhanced, 263.8 nCPM)
- POLE3: (cell type enhanced, 225.4 nCPM)
- PLCXD1: (cell type enhanced, 78.0 nCPM)
- SHCBP1: (cell type enhanced, 93.3 nCPM)
- PKLR: (group enriched, 8.9 nCPM)
- H1-5 (H1.5 linker histone, cluster member): (group enriched, 703.2 nCPM)
- MIMS2: (cell type enhanced, 250.7 nCPM)
- H4C3: (cell type enhanced, 4335.0 nCPM)
- SMIM10: (cell type enhanced, 65.4 nCPM)
- ST8SIA6: (cell type enhanced, 133.0 nCPM)
- PCNA (proliferating cell nuclear antigen): (cell type enhanced, 361.4 nCPM)
- CDCA5: (cell type enhanced, 47.5 nCPM)
- ZNF724: (cell type enhanced, 11.6 nCPM)
- SPDL1: (cell type enhanced, 52.7 nCPM)
- WDR76: (cell type enhanced, 92.5 nCPM)
- MCM3: (cell type enhanced, 221.2 nCPM)
- CDC27: (cell type enhanced, 358.7 nCPM)
- UGGT1: (cell type enhanced, 222.7 nCPM)
- EIF5A: (cell type enhanced, 79.7 nCPM)
- ADCK1: (cell type enhanced, 50.7 nCPM)
- LOC122539214: (cell type enhanced, 1.2 nCPM)
- PLEKHH3: (cell type enhanced, 64.1 nCPM)
- EIF2AK1: (cell type enhanced, 318.5 nCPM)
- FAM124B (family with sequence similarity 124 member B): (cell type enhanced, 51.6 nCPM)
- CIP2A: (cell type enhanced, 68.7 nCPM)
- CDCA8: (cell type enhanced, 69.1 nCPM)
- NUF2: (cell type enhanced, 86.3 nCPM)
- ALYREF: (cell type enhanced, 160.3 nCPM)
- CD36: (cell type enhanced, 1495.3 nCPM)
- IQGAP3: (cell type enhanced, 11.3 nCPM)
- CENPK: (cell type enhanced, 172.6 nCPM)
- TFRC: (cell type enhanced, 1607.6 nCPM)
- CDCA4: (cell type enhanced, 94.7 nCPM)
- H4C13: (group enriched, 16.2 nCPM)
- MELK: (cell type enhanced, 110.7 nCPM)
- SGO1: (cell type enhanced, 62.9 nCPM)
- GYPB: (group enriched, 284.5 nCPM)
- GATA1: (cell type enhanced, 151.7 nCPM)
- POLQ: (cell type enhanced, 176.9 nCPM)
- KIAA0930: (cell type enhanced, 110.7 nCPM)
- XRCC2: (cell type enhanced, 44.1 nCPM)
- FEN1: (cell type enhanced, 3.5 nCPM)
- KCNH2 (potassium voltage-gated channel subfamily H member 2): (cell type enhanced, 263.5 nCPM)
- ENSG00000250424: (cell type enhanced, 1.9 nCPM)
- KIFC1: (cell type enhanced, 23.4 nCPM)
- NASP: (cell type enhanced, 484.5 nCPM)
- C21orf58: (cell type enhanced, 115.2 nCPM)
- MYB: (cell type enhanced, 174.9 nCPM)
- CBFA2T3: (cell type enhanced, 56.7 nCPM)
- BRCA2: (cell type enhanced, 150.6 nCPM)
- HBM (hemoglobin subunit mu): (group enriched, 902.2 nCPM)
- ARHGAP19: (cell type enhanced, 3.6 nCPM)
- FAM178B: (cell type enhanced, 396.7 nCPM)
- TUBG2: (cell type enhanced, 56.3 nCPM)
- LXN: (cell type enhanced, 120.1 nCPM)
- DCLRE1B: (cell type enhanced, 20.8 nCPM)
- HASPIN: (cell type enhanced, 5.0 nCPM)
- H3C11: (group enriched, 43.5 nCPM)
- TOPBP1 (DNA topoisomerase II binding protein 1): (cell type enhanced, 128.7 nCPM)
- H4C4: (cell type enhanced, 68.7 nCPM)
- GAB3: (cell type enhanced, 128.7 nCPM)
- MCM4: (cell type enhanced, 288.2 nCPM)
- CFAP77: (cell type enhanced, 67.0 nCPM)
- LDB1: (cell type enhanced, 131.5 nCPM)
- ELOVL6: (cell type enhanced, 192.6 nCPM)
- ICAM4 (intercellular adhesion molecule 4 (Landsteiner-Wiener blood group)): (cell type enhanced, 30.6 nCPM)
- NSD2: (cell type enhanced, 342.0 nCPM)
- WRN (WRN RecQ like helicase): (cell type enhanced, 366.5 nCPM)
- POLE: (cell type enhanced, 74.0 nCPM)
- SMIM1: (cell type enhanced, 225.3 nCPM)
- TICRR: (cell type enhanced, 24.1 nCPM)
- ZNF850: (cell type enhanced, 51.5 nCPM)
- SMC4: (cell type enhanced, 485.0 nCPM)
- KIF18B (kinesin family member 18B): (cell type enhanced, 63.8 nCPM)
- SMC1A: (cell type enhanced, 240.8 nCPM)
- URB2: (cell type enhanced, 30.3 nCPM)
- PRC1: (cell type enhanced, 80.7 nCPM)
- H4C8: (cell type enhanced, 62.5 nCPM)
- CLSPN: (cell type enhanced, 151.6 nCPM)
- ASPM: (cell type enhanced, 282.6 nCPM)
- E2F4: (cell type enhanced, 127.7 nCPM)
- HMGB2: (cell type enhanced, 1125.5 nCPM)
- RCL1: (cell type enhanced, 223.3 nCPM)
- HEMGN: (cell type enhanced, 544.5 nCPM)
- SPTB: (cell type enhanced, 296.7 nCPM)
- TAL1: (cell type enhanced, 87.4 nCPM)
- H2BC13: (cell type enhanced, 32.2 nCPM)
- DHRS13: (cell type enhanced, 37.5 nCPM)
- CCNB1: (cell type enhanced, 121.3 nCPM)
- KIF26A: (cell type enhanced, 30.2 nCPM)
- HDGF: (cell type enhanced, 347.7 nCPM)
- PLK4: (cell type enhanced, 61.9 nCPM)
- HMGA2: (cell type enhanced, 149.9 nCPM)
- UROD: (cell type enhanced, 350.4 nCPM)
- H2AC17: (group enriched, 252.7 nCPM)
- H2BC3: (cell type enhanced, 57.0 nCPM)
- CNRIP1: (cell type enhanced, 89.6 nCPM)
- TACC3: (cell type enhanced, 117.7 nCPM)
- HPDL: (cell type enhanced, 11.4 nCPM)
- LBHD1 (LBH domain containing 1): (cell type enhanced, 26.1 nCPM)
- MCM8: (cell type enhanced, 8.5 nCPM)
- DNA2: (cell type enhanced, 102.5 nCPM)
- H2BC9: (cell type enhanced, 105.6 nCPM)
- KIF20B: (cell type enhanced, 233.4 nCPM)
- PDZD8: (cell type enhanced, 438.8 nCPM)
- H2AC21: (cell type enhanced, 46.6 nCPM)
- CDC45: (cell type enhanced, 67.5 nCPM)
- IL40: (cell type enriched, 40.8 nCPM)
- MDN1: (cell type enhanced, 236.5 nCPM)
- DEPDC1: (cell type enhanced, 54.9 nCPM)
- CYTL1: (cell type enhanced, 115.1 nCPM)
- EZH2: (cell type enhanced, 263.2 nCPM)
- E2F8: (cell type enhanced, 65.0 nCPM)
- NCAPD3: (cell type enhanced, 146.0 nCPM)
- TUBG1: (cell type enhanced, 183.6 nCPM)
- TSPO2: (group enriched, 31.6 nCPM)
- NCAPG2: (cell type enhanced, 156.6 nCPM)
- RFC3: (cell type enhanced, 182.3 nCPM)
- PA2G4: (cell type enhanced, 404.8 nCPM)
- ZNF695: (cell type enhanced, 1.6 nCPM)
- ANK1: (cell type enhanced, 908.8 nCPM)
- METTL13: (cell type enhanced, 54.3 nCPM)
- SKA3: (cell type enhanced, 47.8 nCPM)
- TFR2: (cell type enhanced, 236.0 nCPM)
- KIF23: (cell type enhanced, 86.7 nCPM)
- SLC25A15: (cell type enhanced, 37.1 nCPM)
- SPECC1: (cell type enhanced, 365.1 nCPM)
- ATAD5: (cell type enhanced, 322.5 nCPM)
- SGO2: (cell type enhanced, 70.5 nCPM)
- BMP2K: (cell type enhanced, 387.5 nCPM)
- RHNO1: (cell type enhanced, 1.9 nCPM)
- RHCE: (group enriched, 184.4 nCPM)
- UBTF: (cell type enhanced, 178.0 nCPM)
- NMNAT3 (nicotinamide nucleotide adenylyltransferase 3): (cell type enhanced, 179.9 nCPM)
- PRSS57: (cell type enhanced, 20.8 nCPM)
- MTBP: (cell type enhanced, 57.0 nCPM)
- H2AC14: (cell type enhanced, 537.4 nCPM)
- CENPE: (cell type enhanced, 238.4 nCPM)
- SLC2A14: (cell type enhanced, 45.7 nCPM)
- H2AC11: (cell type enhanced, 271.8 nCPM)
- SPC24: (cell type enhanced, 48.6 nCPM)
- RNASEH2A: (cell type enhanced, 8.7 nCPM)
- PRKDC: (cell type enhanced, 779.7 nCPM)
- ACSBG1 (acyl-CoA synthetase bubblegum family member 1): (cell type enhanced, 66.1 nCPM)
- ITGA4 (integrin subunit alpha 4): (cell type enhanced, 638.8 nCPM)
- ZNF273: (cell type enhanced, 78.9 nCPM)
- RANBP10: (cell type enhanced, 178.7 nCPM)
- RFC4 (replication factor C subunit 4): (cell type enhanced, 94.0 nCPM)
- HMMR (hyaluronan mediated motility receptor): (cell type enhanced, 127.5 nCPM)
- DSCC1: (cell type enhanced, 43.9 nCPM)
- MSH2: (cell type enhanced, 145.5 nCPM)
- ORC6: (cell type enhanced, 86.7 nCPM)
- PPOX: (cell type enhanced, 86.1 nCPM)
- SEC14L4: (cell type enhanced, 25.5 nCPM)
- ALAD: (cell type enhanced, 310.9 nCPM)
- CHML: (cell type enhanced, 10.0 nCPM)
- GYPA: (group enriched, 235.2 nCPM)
- POC1A: (cell type enhanced, 40.8 nCPM)
- SLC43A3: (cell type enhanced, 11.4 nCPM)
- H1-2 (H1.2 linker histone, cluster member): (cell type enhanced, 742.5 nCPM)
- CENPL: (cell type enhanced, 30.9 nCPM)
- PRR11 (proline rich 11): (cell type enhanced, 26.3 nCPM)
- KMT5A: (cell type enhanced, 136.0 nCPM)
- ART4: (cell type enhanced, 41.2 nCPM)
- LIN9: (cell type enhanced, 65.5 nCPM)
- LMO2: (cell type enhanced, 408.7 nCPM)
- H2AC4: (cell type enhanced, 40.6 nCPM)
- NUDT1: (cell type enhanced, 114.2 nCPM)
- NDC80: (cell type enhanced, 80.5 nCPM)
- DKC1: (cell type enhanced, 204.0 nCPM)
- STAM: (cell type enhanced, 210.9 nCPM)
- PHF6: (cell type enhanced, 123.4 nCPM)
- NDC1: (cell type enhanced, 84.7 nCPM)
- HAUS6: (cell type enhanced, 101.5 nCPM)
- GFI1B: (cell type enhanced, 140.5 nCPM)
- LBR: (group enriched, 337.4 nCPM)
- LTBP1: (cell type enhanced, 422.9 nCPM)
- MYL4: (group enriched, 249.2 nCPM)
- CCDC15: (cell type enhanced, 70.0 nCPM)
- C10orf105: (cell type enhanced, 12.5 nCPM)
- UBE2T: (cell type enhanced, 91.4 nCPM)
- ORC1: (cell type enhanced, 73.0 nCPM)
- FECH: (group enriched, 240.8 nCPM)
- ZDHHC14: (cell type enhanced, 404.3 nCPM)
- RRM1: (cell type enhanced, 209.6 nCPM)
- TMPO: (cell type enhanced, 360.6 nCPM)
- TMEM14C: (cell type enhanced, 110.1 nCPM)
- BUB1B: (cell type enhanced, 71.3 nCPM)
- H4C2 (H4 clustered histone 2): (cell type enhanced, 26.3 nCPM)
- ENSG00000254979: (cell type enhanced, 5.6 nCPM)
- KIF20A: (cell type enhanced, 22.5 nCPM)
- MTHFD1: (cell type enhanced, 114.1 nCPM)
- ZNF492: (cell type enhanced, 26.2 nCPM)
- SLC5A4: (cell type enhanced, 10.9 nCPM)
- EIF1AY: (cell type enhanced, 131.8 nCPM)
- SLC38A5: (cell type enhanced, 95.7 nCPM)
- PARPBP: (cell type enhanced, 116.0 nCPM)
- POLD1: (cell type enhanced, 28.3 nCPM)
- RHAG: (cell type enriched, 433.8 nCPM)
- AURKA: (cell type enhanced, 61.8 nCPM)
- CHERP: (cell type enhanced, 1.7 nCPM)
- TRAIP: (cell type enhanced, 11.0 nCPM)
- CIT: (cell type enhanced, 140.6 nCPM)
- LRR1: (cell type enhanced, 68.7 nCPM)
- ADD2: (cell type enhanced, 246.5 nCPM)
- RECQL4: (cell type enhanced, 19.6 nCPM)
- ENSG00000284931: (group enriched, 167.6 nCPM)
- CPOX: (group enriched, 52.8 nCPM)
- ZNF620: (cell type enhanced, 32.7 nCPM)
- CNGA4: (cell type enhanced, 18.9 nCPM)
- FUT1 (fucosyltransferase 1 (H blood group)): (cell type enhanced, 17.8 nCPM)
- CENPO: (cell type enhanced, 37.5 nCPM)
- FBXO5: (cell type enhanced, 94.4 nCPM)
- BUB1: (cell type enhanced, 108.0 nCPM)
- MPP1: (cell type enhanced, 184.6 nCPM)
- H1-4: (cell type enhanced, 336.2 nCPM)
- SASS6: (cell type enhanced, 67.1 nCPM)
- CDH6: (cell type enhanced, 159.5 nCPM)
- MAP2K2: (cell type enhanced, 318.8 nCPM)
- SLC22A16: (cell type enhanced, 119.9 nCPM)
- SNCA: (cell type enhanced, 321.9 nCPM)
- CCNA2: (cell type enhanced, 122.6 nCPM)
- PLPP4: (cell type enhanced, 62.9 nCPM)
- WDHD1: (cell type enhanced, 179.1 nCPM)
- ERCC6L: (cell type enhanced, 24.1 nCPM)
- LMNB1 (lamin B1): (cell type enhanced, 120.6 nCPM)
- STIL: (cell type enhanced, 87.9 nCPM)
- MBOAT2: (cell type enhanced, 618.9 nCPM)
- MAZ: (cell type enhanced, 17.9 nCPM)
- CCNF (cyclin F): (cell type enhanced, 44.7 nCPM)
- SLFN13: (cell type enhanced, 81.7 nCPM)
- H2BC10: (cell type enhanced, 19.7 nCPM)
- KIF24: (cell type enhanced, 35.6 nCPM)
- DDIAS: (cell type enhanced, 20.8 nCPM)
- H2BC14: (cell type enhanced, 37.1 nCPM)
- KIF4A: (cell type enhanced, 88.8 nCPM)
- AHSP: (group enriched, 2430.9 nCPM)
- PTPN7: (cell type enhanced, 47.2 nCPM)
- DTL: (cell type enhanced, 141.9 nCPM)
- PNMT (phenylethanolamine N-methyltransferase): (cell type enhanced, 108.8 nCPM)
- OR10Z1: (cell type enhanced, 2.8 nCPM)
- NUP62CL: (cell type enhanced, 95.6 nCPM)
- SNX22: (cell type enhanced, 30.2 nCPM)
- CHEK1: (cell type enhanced, 99.8 nCPM)
- MCM6: (cell type enhanced, 171.2 nCPM)
- TANGO2: (cell type enhanced, 151.3 nCPM)
- H2BC18 (H2B clustered histone 18): (cell type enhanced, 49.7 nCPM)
- MFSD2B: (cell type enhanced, 88.3 nCPM)
- H3C13: (cell type enhanced, 6.0 nCPM)
- KIF18A: (cell type enhanced, 72.4 nCPM)
- POLE2: (cell type enhanced, 180.9 nCPM)
- NANP: (cell type enhanced, 21.7 nCPM)
- RBL1: (cell type enhanced, 185.4 nCPM)
- TOP2A: (cell type enhanced, 500.6 nCPM)
- CENPP: (cell type enhanced, 622.7 nCPM)
- NFE2: (cell type enhanced, 76.4 nCPM)
- DNMT1: (cell type enhanced, 317.5 nCPM)
- H1-3: (cell type enhanced, 768.3 nCPM)
- RBFA: (cell type enhanced, 5.4 nCPM)
- INCENP: (cell type enhanced, 41.0 nCPM)
- VWCE: (cell type enhanced, 40.4 nCPM)
- COL6A5: (group enriched, 3.3 nCPM)
- RAD54B (RAD54 homolog B): (cell type enhanced, 29.1 nCPM)
- HEBP1: (cell type enhanced, 269.1 nCPM)
- NOP14: (cell type enhanced, 106.1 nCPM)
- ECT2: (cell type enhanced, 65.9 nCPM)
- CEP152: (cell type enhanced, 132.0 nCPM)
- DDX11: (cell type enhanced, 33.0 nCPM)
- TLCD4: (cell type enhanced, 15.4 nCPM)
- NUP210: (cell type enhanced, 179.9 nCPM)
- EXO1: (cell type enhanced, 64.2 nCPM)
- KIF11: (cell type enhanced, 145.3 nCPM)
- H2BC7 (H2B clustered histone 7): (cell type enhanced, 121.9 nCPM)
- PFAS: (cell type enhanced, 39.3 nCPM)
- RUMY4: (cell type enhanced, 4.6 nCPM)
- NEIL3: (cell type enhanced, 34.0 nCPM)
- MKI67 (marker of proliferation Ki-67): (cell type enhanced, 369.6 nCPM)
- TTK: (cell type enhanced, 54.0 nCPM)
- BIRC5: (cell type enhanced, 154.8 nCPM)
- H2BC15: (cell type enhanced, 76.9 nCPM)
- RNASEH2B: (cell type enhanced, 209.2 nCPM)
- APOBEC3C: (cell type enhanced, 6.5 nCPM)
- DEPDC1B: (cell type enhanced, 75.4 nCPM)
- GCLM: (cell type enhanced, 274.0 nCPM)
- DCLRE1A: (group enriched, 21.3 nCPM)
- CENPU: (cell type enhanced, 230.2 nCPM)
- MINPP1: (cell type enhanced, 225.0 nCPM)
- ARMC6: (cell type enhanced, 55.7 nCPM)
- EPOR: (cell type enhanced, 125.8 nCPM)
- ATAD2: (cell type enhanced, 342.2 nCPM)
- NCAPG: (cell type enhanced, 137.5 nCPM)
- CENPH: (cell type enhanced, 123.0 nCPM)
- UBASH3A: (cell type enhanced, 6.6 nCPM)
- FXN: (cell type enhanced, 7.9 nCPM)
- CLCN4: (cell type enhanced, 68.3 nCPM)
- SLC4A1: (group enriched, 364.9 nCPM)
- MGAT3: (cell type enhanced, 48.1 nCPM)
- MAN2A2: (cell type enhanced, 83.2 nCPM)
- H2AC16: (cell type enhanced, 353.9 nCPM)
- TPX2: (cell type enhanced, 227.3 nCPM)
- HMGN5: (cell type enhanced, 156.5 nCPM)
- SLC25A37: (cell type enhanced, 1111.1 nCPM)
- UROS: (cell type enhanced, 234.9 nCPM)
- CDC25A: (cell type enhanced, 32.1 nCPM)
- ZGRF1: (cell type enhanced, 86.1 nCPM)
- MCM7: (cell type enhanced, 238.4 nCPM)
- CDCA2: (cell type enhanced, 64.4 nCPM)
- UHRF1: (cell type enhanced, 57.7 nCPM)
- METAP2: (cell type enhanced, 730.1 nCPM)
- PAK1IP1: (cell type enhanced, 49.8 nCPM)
- FOXM1: (cell type enhanced, 60.9 nCPM)
- RUMY2: (cell type enhanced, 7.2 nCPM)
- ZFPM1: (cell type enhanced, 176.6 nCPM)
- CSE1L: (cell type enhanced, 182.6 nCPM)
- ARHGAP11A: (cell type enhanced, 3.4 nCPM)
- BOLA2-SMG1P6: (cell type enhanced, 2.9 nCPM)
- TFDP1: (cell type enhanced, 376.7 nCPM)
- TWNK: (cell type enhanced, 19.3 nCPM)
- RAD51AP1: (cell type enhanced, 78.8 nCPM)
- SPTA1: (cell type enriched, 538.2 nCPM)
- TROAP: (cell type enhanced, 33.1 nCPM)
- HNRNPUL2: (cell type enhanced, 8.2 nCPM)
- PARVB: (cell type enhanced, 307.3 nCPM)
- CA1: (group enriched, 6551.1 nCPM)
- CMPK2: (cell type enhanced, 20.7 nCPM)
- CDC6: (cell type enhanced, 69.4 nCPM)
- MCM2: (cell type enhanced, 121.7 nCPM)
- ZNF367: (cell type enhanced, 104.1 nCPM)
- CRACD: (cell type enhanced, 392.9 nCPM)
- TEDC2: (cell type enhanced, 13.3 nCPM)
- H3C2: (cell type enhanced, 360.1 nCPM)
- HBS1L: (cell type enhanced, 242.2 nCPM)
- LIG1: (cell type enhanced, 100.5 nCPM)
- EIF3B: (cell type enhanced, 242.3 nCPM)
- HBD: (group enriched, 1338.7 nCPM)
- ZWINT: (cell type enhanced, 93.6 nCPM)
- XRCC3 (X-ray repair cross complementing 3): (cell type enhanced, 38.1 nCPM)
- TAF4B: (cell type enhanced, 205.1 nCPM)
- EPB42: (group enriched, 141.8 nCPM)
- DCK: (cell type enhanced, 82.3 nCPM)
- SKA1: (cell type enhanced, 7.0 nCPM)
- GUCD1: (cell type enhanced, 89.8 nCPM)
- ANLN: (cell type enhanced, 91.7 nCPM)
- PRKAR2B: (cell type enhanced, 303.9 nCPM)
- CDC25C: (cell type enhanced, 45.8 nCPM)
- GYPC: (cell type enhanced, 730.9 nCPM)
- H3C7: (group enriched, 98.9 nCPM)
- H2AC8: (cell type enhanced, 64.0 nCPM)
- SUPT16H: (cell type enhanced, 327.7 nCPM)
- TIMELESS: (cell type enhanced, 43.9 nCPM)
- TONSL: (cell type enhanced, 4.7 nCPM)
- CENPI: (cell type enhanced, 47.8 nCPM)
- VWDE: (cell type enhanced, 52.7 nCPM)
- DYRK3: (cell type enhanced, 91.0 nCPM)
- GINS2: (cell type enhanced, 72.9 nCPM)
- SPN: (cell type enhanced, 5.8 nCPM)
- CDK1: (cell type enhanced, 125.8 nCPM)
- EMID1: (cell type enhanced, 73.4 nCPM)
- ENSG00000282988: (cell type enhanced, 66.1 nCPM)
- PRPS1: (cell type enhanced, 75.2 nCPM)
- SLC25A21: (group enriched, 986.8 nCPM)
- SEC14L3: (cell type enhanced, 17.0 nCPM)
- RRM2: (cell type enhanced, 193.2 nCPM)
- H4C1: (cell type enhanced, 39.2 nCPM)
- CENPM: (cell type enhanced, 84.8 nCPM)
- CENPF: (cell type enhanced, 597.7 nCPM)
- SMC2: (cell type enhanced, 251.2 nCPM)
- YPEL4: (cell type enhanced, 10.1 nCPM)
- COL23A1: (cell type enhanced, 141.8 nCPM)
- KLF1: (group enriched, 383.1 nCPM)
- GINS4: (cell type enhanced, 25.9 nCPM)
- LGALS9: (cell type enhanced, 100.8 nCPM)
- ZNF530: (cell type enhanced, 9.4 nCPM)
- HBQ1: (cell type enhanced, 87.5 nCPM)
- H4C6: (cell type enhanced, 48.4 nCPM)
- RFWD3: (cell type enhanced, 98.0 nCPM)
- CSF1: (cell type enhanced, 101.5 nCPM)
- GINS1: (cell type enhanced, 55.9 nCPM)
- RFPL2: (cell type enhanced, 5.5 nCPM)
- H3C8: (group enriched, 91.3 nCPM)
- CA2: (cell type enhanced, 1624.1 nCPM)
- TAF9: (cell type enhanced, 2.7 nCPM)
- H2BC12: (cell type enhanced, 42.0 nCPM)
- TSLIG3B: (cell type enhanced, 92.0 nCPM)
- TRIM10: (cell type enhanced, 6.0 nCPM)
- H2AC20: (cell type enhanced, 334.8 nCPM)
- ANKLE1: (cell type enhanced, 35.1 nCPM)
- TSPAN17: (cell type enhanced, 72.7 nCPM)
- ADAMTS3: (cell type enhanced, 116.8 nCPM)
- CHAF1A: (cell type enhanced, 132.0 nCPM)
- CKAP2L: (cell type enhanced, 55.5 nCPM)
- DLGAP5: (cell type enhanced, 233.0 nCPM)
- DUT: (cell type enhanced, 735.6 nCPM)
- OR2T8: (cell type enhanced, 1.6 nCPM)
- CHAC2: (cell type enhanced, 34.7 nCPM)
- BLM: (cell type enhanced, 91.5 nCPM)
- DIAPH3: (cell type enhanced, 291.6 nCPM)
- RACGAP1: (cell type enhanced, 76.0 nCPM)
- GTSE1: (cell type enhanced, 65.6 nCPM)
- PAICS: (cell type enhanced, 217.2 nCPM)
- H3C12: (cell type enhanced, 59.0 nCPM)
- FANCI: (cell type enhanced, 193.8 nCPM)
- BRIP1: (cell type enhanced, 195.1 nCPM)
- DNAJC9: (cell type enhanced, 257.2 nCPM)
- RAD51: (cell type enhanced, 40.7 nCPM)
- HAUS2: (cell type enhanced, 85.6 nCPM)
- MMS22L: (cell type enhanced, 181.8 nCPM)
- ADCY7: (cell type enhanced, 63.8 nCPM)
- ERMAP: (cell type enhanced, 99.3 nCPM)
- ENSG00000283149: (cell type enhanced, 5.1 nCPM)
- HJURP (Holliday junction recognition protein): (cell type enhanced, 53.1 nCPM)
- DEK: (cell type enhanced, 759.6 nCPM)
- SLC43A1 (solute carrier family 43 member 1): (cell type enhanced, 79.4 nCPM)
- PRDX2: (cell type enhanced, 1334.5 nCPM)
- GYPE: (cell type enhanced, 74.0 nCPM)
- GLRX5: (cell type enhanced, 449.9 nCPM)
- KNTC1: (cell type enhanced, 105.1 nCPM)
- TK1: (cell type enhanced, 109.9 nCPM)
- KEL: (group enriched, 28.6 nCPM)
- ANP32B: (cell type enhanced, 854.5 nCPM)
- CDC20: (cell type enhanced, 117.1 nCPM)
- APOBEC3B: (cell type enhanced, 5.9 nCPM)
- CKAP2: (cell type enhanced, 127.6 nCPM)
- HLTF: (cell type enhanced, 198.2 nCPM)
- EXOSC2: (cell type enhanced, 42.7 nCPM)
- GMPR: (cell type enhanced, 294.5 nCPM)
- RFC5: (cell type enhanced, 59.5 nCPM)
- TYMS: (cell type enhanced, 327.1 nCPM)
- WNK3: (cell type enhanced, 189.7 nCPM)
- CCNE2: (cell type enhanced, 44.7 nCPM)
- MYBL2: (cell type enhanced, 172.2 nCPM)
- TUBA1B: (cell type enhanced, 1492.1 nCPM)
- MIS18A: (cell type enhanced, 66.2 nCPM)
- BRCA1: (cell type enhanced, 157.1 nCPM)
- ESCO2: (cell type enhanced, 80.4 nCPM)
- CDCA3: (cell type enhanced, 31.5 nCPM)
- CDT1: (cell type enhanced, 84.3 nCPM)
- PKMYT1 (protein kinase, membrane associated tyrosine/threonine 1): (cell type enhanced, 40.3 nCPM)
- NUSAP1: (cell type enhanced, 12.0 nCPM)
- H2BC17: (cell type enhanced, 38.7 nCPM)
- TMEM14B: (cell type enhanced, 161.8 nCPM)
- CR1L: (cell type enhanced, 126.2 nCPM)
- FAM117A: (cell type enhanced, 168.3 nCPM)
- DTYMK (deoxythymidylate kinase): (cell type enhanced, 127.1 nCPM)
- NUCLEOLIN: (cell type enhanced, 1065.0 nCPM)
- ST6GALNAC4: (cell type enhanced, 59.6 nCPM)
- MCM10: (cell type enhanced, 96.8 nCPM)
- HMGB1: (cell type enhanced, 1881.4 nCPM)
- FANCA: (cell type enhanced, 121.5 nCPM)
- ENSG00000285245: (cell type enhanced, 12.3 nCPM)
- PARP15: (cell type enhanced, 31.6 nCPM)
- H2AC13: (cell type enhanced, 106.7 nCPM)
- NCAPH: (cell type enhanced, 96.5 nCPM)
- PAQR9: (cell type enhanced, 20.2 nCPM)
- HNRNPAB: (cell type enhanced, 647.2 nCPM)
- MAD2L1: (cell type enhanced, 91.2 nCPM)
- NCAPD2: (cell type enhanced, 108.4 nCPM)
- HMBS (hydroxymethylbilane synthase): (cell type enhanced, 274.0 nCPM)
- NME4: (cell type enhanced, 372.5 nCPM)
- SYNGR1: (cell type enhanced, 388.2 nCPM)
- CEP135: (cell type enhanced, 129.2 nCPM)
- CCDC150: (cell type enhanced, 25.2 nCPM)
- LRRCC1: (cell type enhanced, 96.4 nCPM)
- IKZF1: (cell type enhanced, 256.6 nCPM)
- TMEM86B: (cell type enhanced, 25.0 nCPM)
- E2F1: (cell type enhanced, 38.0 nCPM)
- POLA1: (cell type enhanced, 262.9 nCPM)
- PLK1: (cell type enhanced, 39.7 nCPM)
- H2AC15: (cell type enhanced, 81.8 nCPM)
- H4C5: (cell type enhanced, 125.5 nCPM)
- H2AC12: (cell type enhanced, 215.1 nCPM)
- UBAC1: (cell type enhanced, 373.7 nCPM)
- H4C9: (cell type enhanced, 25.5 nCPM)
- MCM5: (cell type enhanced, 183.2 nCPM)
- H3C3: (cell type enhanced, 61.6 nCPM)
- BLVRB: (cell type enhanced, 1710.2 nCPM)
- DNAJC6: (cell type enhanced, 216.8 nCPM)
- RHD: (cell type enhanced, 182.3 nCPM)
- C9orf40: (cell type enhanced, 75.4 nCPM)
- EIF3A: (cell type enhanced, 754.5 nCPM)
- PPAT (phosphoribosyl pyrophosphate amidotransferase): (cell type enhanced, 69.4 nCPM)
- CHTF18: (cell type enhanced, 21.3 nCPM)

Gene class: Elevated expression in Erythrocyte progenitors (cell type)
